Organism: Caenorhabditis elegans
Source: WormEnrichr library GO Molecular Function 2018
Set type: genes annotated to a Gene Ontology molecular function

Genes (108):
algn-1, algn-12, algn-9, B0024.15, B0024.3, bre-2, bre-4, bre-5, bus-17, bus-2, C47F8.3, C47F8.5, C47F8.6, C54C8.3, dpy-19, E03H4.11, F14B6.4, F14B6.6, F48F7.3, F54C1.1, fut-1, fut-6, fut-8, gly-12, gly-13,
gly-14, gly-2, pfut-1, pigb-1, pigv-1, R12E2.13, rib-1, rib-2, sqv-2, sqv-3, sqv-8, T04A8.7, T09E11.10, T09F5.1, T15D6.5, ugt-1, ugt-10, ugt-11, ugt-12, ugt-13, ugt-14, ugt-15, ugt-16, ugt-17, ugt-18,
ugt-19, ugt-2, ugt-20, ugt-21, ugt-22, ugt-23, ugt-24, ugt-25, ugt-26, ugt-27, ugt-28, ugt-29, ugt-3, ugt-30, ugt-31, ugt-32, ugt-33, ugt-34, ugt-35, ugt-36, ugt-37, ugt-38, ugt-39, ugt-4, ugt-40,
ugt-41, ugt-42, ugt-43, ugt-44, ugt-45, ugt-46, ugt-47, ugt-48, ugt-49, ugt-5, ugt-50, ugt-51, ugt-52, ugt-53, ugt-54, ugt-55, ugt-56, ugt-57, ugt-58, ugt-59, ugt-6, ugt-60, ugt-61, ugt-62, ugt-63,
ugt-64, ugt-65, ugt-66, ugt-67, ugt-7, ugt-8, ugt-9, ZC250.2

Set: transferase activity, transferring hexosyl groups (GO:0016758)
